GO term: 3',5'-nucleotide bisphosphate phosphatase activity
Species: Rattus norvegicus
Database: Gene Ontology annotations
Description: Catalysis of the reaction: 3',5'-nucleoside bisphosphate + H20 = 5'-nucleoside monophosphate + phosphate.
Identifier: GO:0097657
Parent terms: is a phosphatase activity
Aspect: molecular function
Evidence codes: ISO sequence orthology; ISS sequence or structural similarity

Genes annotated directly (1):
- Bpnt2 (3'(2'), 5'-bisphosphate nucleotidase 2): enables, ISS; ISO
